GO term: malate metabolic process
Species: Caenorhabditis elegans
Database: Gene Ontology annotations
Description: The chemical reactions and pathways involving malate, the anion of hydroxybutanedioic acid, a chiral hydroxydicarboxylic acid. The (+) enantiomer is an important intermediate in metabolism as a component of both the TCA cycle and the glyoxylate cycle.
Identifier: GO:0006108
Synonyms: malate metabolism
Parent terms: is a dicarboxylic acid metabolic process
Aspect: biological process
Evidence codes: IBA biological aspect of ancestor; IDA direct assay; IEA electronic annotation; ISS sequence or structural similarity

Genes annotated directly (3):
- fum-1 (putative fumarate hydratase, mitochondrial): involved in, IBA
- mdh-1 (Malate dehydrogenase, cytoplasmic): involved in, IDA PMID:34619358; IEA; IBA
- mdh-2 (Malate dehydrogenase, mitochondrial): involved in, IDA PMID:34619358; IEA; ISS PMID:12875742
